WAY-353591
Homo sapiens, Probes & Drugs

Targets (12):
- BLM (BLM RecQ like helicase): biochemical pActivity 4.65
- TGR: biochemical pActivity 4.35
- MAPT (microtubule associated protein tau): biochemical pActivity 5.1
- KMT2A (lysine methyltransferase 2A): biochemical pActivity 4.7
- RORC (RAR related orphan receptor C): biochemical pActivity 4.72
- DYRK1A (dual specificity tyrosine phosphorylation regulated kinase 1A): biochemical pActivity 5.03
- HTT (huntingtin): biochemical pActivity 4.45
- FFP: biochemical pActivity 5.55
- MEN1 (menin 1): biochemical pActivity 4.7
- THRB (thyroid hormone receptor beta): biochemical pActivity 4.35
- FBXO3 (F-box protein 3): biochemical pActivity 5.55
- ALDH1A1 (aldehyde dehydrogenase 1 family member A1): biochemical pActivity 5.1
